Lepus capensis: curated Gene Ontology annotations
Source: UniProt-GOA
Evidence codes: ISS sequence or structural similarity

extracellular region (cellular component, GO:0005576)
- MSTN (Growth/differentiation factor 8): located in, ISS

mitochondrial inner membrane (cellular component, GO:0005743)
- MT-CYB (Cytochrome b): located in, ISS

identical protein binding (molecular function, GO:0042802)
- MSTN: enables, ISS

myoblast migration involved in skeletal muscle regeneration (biological process, GO:0014839)
- MSTN: involved in, ISS

negative regulation of myoblast proliferation (biological process, GO:2000818)
- MSTN: involved in, ISS

negative regulation of satellite cell differentiation (biological process, GO:1902725)
- MSTN: involved in, ISS

negative regulation of skeletal muscle satellite cell proliferation (biological process, GO:1902723)
- MSTN: involved in, ISS

positive regulation of lamellipodium assembly (biological process, GO:0010592)
- MSTN: involved in, ISS

positive regulation of macrophage chemotaxis (biological process, GO:0010759)
- MSTN: involved in, ISS
